# CREB3L3 (cAMP responsive element binding protein 3 like 3)

Organism: Homo sapiens
Source: ChEA3 tissue library, adipose
Content: genes co-expressed with the factor in samples of this tissue

Co-expressed genes (300):
EPS8L3, SOHLH1, AC079355.1, SCRT1, FOXN1, FAM90A27P, OPN1MW, ODF4, USP17L24, USP17L25, USP17L26, SPATA31A5, ACTL6B, SPATA31A1, CHRNA4, KNCN, KCNT1, PSMB11, SCRT2, FKBP4P7, GSX1, TP53TG3E, LLNLR-304A6.2, MTND5P31, KIR2DL5A,
AC114783.1, RSPO4, PAX2, KCNH4, GNG13, GOLGA8G, ACTL9, ZAN, OTX1, INHBC, PROKR2, MUC2, EPHA8, CGB7, POM121L6P, RP11-342M3.2, SPMAP2, GOLGA6L2, NXF5, FAM27D1, RP11-794P6.2, FAM131C, RP3-407E4.3, KRTAP10-8, SSX2,
USP17L14P, COL2A1, CACNA1B, SLC34A1, FOXB1, MUC5B, CBX1P5, NPBWR2, APOC2, OR10P1, FOXI2, GRID2IP, ASCL1, KLK15, GARIN5B, GPR179, CAPN13, PLA2G2F, OR5BD1P, GGT3P, GRM4, SLC22A8, SYT3, JPH4, MUC4,
C10orf71, RP11-75A9.1, SLC6A11, KCNJ9, RP11-98J23.1, CARMIL2, PRR36, MUC6, KCNC1, FOXP3, KLK4, PNMA5, DDX11L16, RP11-104H15.12, SLC47A2, KRT16P1, ODAD1, AC026369.1, MUC12, RP11-599B13.9, HOXB1, GRM2, CPNE6, PAX4, SCGB2B2,
B3GNT6, TEX13B, HTR3C, RP11-395L14.13, PGLYRP2, HTR6, SULT2B1, CTC-459F4.7, TMEM179, REXO1L6P, HCN4, ATP6V0CP1, VRTN, SALL1P1, KRTAP10-10, TP53AIP1, ST8SIA2, FEV, AVPR1B, CTC-281F24.5, CYP11B1, GOLGA6L3P, DNM1P31, RP11-989E6.11, RP11-93M12.1,
GOLGA6L6, CT476828.21, CT476828.5, KRT42P, SLC23A1, CELF3, SIAH3, KLK14, ABC13-47488600E17.1, IL13, DLX4, OTOG, GNAT1, ACTL8, ZDHHC22, RP11-823P9.3, DNM1P34, MTCO2P23, SPATA31E3P, IGFN1, AC092933.4, CCDC33, GAB4, MUC17, DKKL1,
SLC29A4P2, PRSS27, DAO, TULP1, RTBDN, RTP5, GFY, RP11-1023L17.2, AC105339.1, CACNG8, CROCC2, TMEM235, MUC3A, AC008132.13, P2RX2, LAG3, RBBP8NL, PLK5, FGD5P1, EMX1, U82695.5, GOLGA6L17P, CARMIL3, FBN3, U82671.8,
PALM3, ODAD3, SLC6A3, GPR148, AC069513.1, TMPRSS6, TTLL8, NCAN, SPATA31B1P, MFRP, USP17L11, KRT127P, SRRM1P3, ONECUT1, KEL, TARM1, MRE11P1, SLC6A7, RP1L1, HCG19P, KRTAP10-11, KRT3, CACNA1F, MTND6P8, CFAP99,
TUBB4A, KIR2DP1, DPYSL5, OR8D1, TBC1D27P, AC009299.4, ACTL7B, GRIK4, WFIKKN1, COX6B2, NXF2B, POM121L7P, LHFPL4, IGDCC3, NR5A1, FAM221B, PRSS45P, USP17L17, TEX28, USP17L23, RP11-169D4.4, RP11-483E23.2, NUTM2HP, RP11-404K5.2, RP11-692E14.1,
GOLGA6L1, CASP14, IL9RP2, RP11-702C7.2, GFI1B, BPIFA4P, MAPK4, ASIC4, LRRD1, KRTAP10-3, RP11-797H7.1, CPLX2, BEGAIN, GPR55, SMTNL1, PNCK, IGLON5, WDR38, GOLGA6D, PLCH2, PLA2G4D, CCDC27, ALG3P1, PRR30, REXO1L1P,
DNM1P50, SAXO5, MSLNL, KIAA0319, RP11-24M17.5, OR7E11P, FAM169BP, SLC12A3, RP11-12A20.7, TFAP2D, LL0XNC01-16G2.1, B4GALNT3, SLC28A1, RP11-632K20.6, CHAT, ERVW-2, OR2M4, LMTK3, ADGRB1, ACTL11P, STYXL2, SPATC1, CICP20, CALB1, MROH7,
GABRP, RASGEF1A, BSND, KRT126P, PSORS1C1, CATSPER1, POM121B, PRAMEF27, MUC5AC, SDK2, NOBOX, AQP6, PRRT1, RFPL4A, SYNE4, B3GALT5, RP11-21G15.1, C3P1, CATSPERG, KLHL35, FGF22, CRX, TBX6, TMEM91, MAB21L4
